Phenotype: resistance to chemicals: decreased (octyl gallate)
Species: Saccharomyces cerevisiae S288C
Database: Saccharomyces Genome Database phenotype annotations
Parent terms: is a resistance to chemicals: decreased

Genes whose perturbation gives this phenotype (2):
- BCK1 (mitogen-activated protein kinase kinase kinase BCK1): null, systematic mutation set, remedied by sorbitol addition PMID:24639673
- SLT2 (mitogen-activated serine/threonine-protein kinase SLT2): null, systematic mutation set, remedied by sorbitol addition PMID:24639673
